CSNK2A1 (casein kinase 2 alpha 1)
Homo sapiens, KEA3, PhosphoSitePlus 2021 library

Content: substrates from PhosphoSitePlus

Substrates (275):
ABCA1, ABCC1, ABCF1, ACE, ACE2, AIP, AKT1, AKT2, AMPH, ANP32A, ANP32B, APOE, ARNT, ARRB2, ATF1, ATF4, ATXN3, BCAM, BIK, BIRC5, BMI1, BRCA1, BRMS1, C1R, CALM3,
CALU, CAPZA1, CARD9, CASP2, CASQ2, CAST, CAV2, CBX1, CCNF, CCNH, CD5, CD6, CDC25B, CDC25C, CDC27, CDC34, CDC37, CDH1, CDK1, CDKN1B, CEBPD, CERS4, CERS5, CERS6, CETN1,
CETN2, CFTR, CHD4, CLIP1, COL17A1, CORO1C, CREB1, CREB3, CSNK2A1, CSNK2B, CTDP1, CTNNA1, DAXX, DDIT3, DHFR, DLG3, DNAJB2, DNMT3A, DPF3, DTD1, ECD, ECE1, EEF1D, EHMT2, EIF2S2,
EIF3J, EIF4EBP1, EIF4G1, EIF4G2, EIF5, ERCC3, ESR1, EXOSC9, F5, FAF1, FANCD2, FGA, FGF14, FMR1, FN1, FNIP1, FOSB, FTO, FUNDC1, FURIN, G3BP1, GADD45GIP1, GBF1, GCH1, GGA1,
GMFB, GMNN, GPI, GRB14, H2AX, HCLS1, HDAC1, HDAC2, HDAC3, HDAC6, HES6, HHEX, HMGN1, HNRNPA1, HNRNPC, HOXB7, HSP90AA1, HSP90AB1, HSPA1B, HTT, IFI16, IGF2R, IGFBP1, IGFBP3, IL16,
IP6K2, JUN, KDM1A, KIR3DL1, L1CAM, LEF1, LIG1, MAPK1, MAPK9, MAPRE2, MAX, MAZ, MCM2, MDC1, MDM2, MECOM, MEF2A, MLH1, MME, MRE11, MRTO4, MUS81, MYB, MYBL1, MYBL2,
MYC, MYCN, MYF5, MYH10, MYH2, MYH9, MYL12B, NASP, NCAPG, NCAPH, NCF1, NCOA2, NCOR1, NCOR2, NFKBIA, NFKBIB, NOL3, NOTCH1, NPHP1, NPM1, NR1H3, NR3C2, NR4A1, OCLN, OTUB1,
OTUD5, PACS1, PAK1, PAWR, PAX3, PDCD5, PDCL, PDIA6, PER2, PGK1, PGR, PHF8, PIAS1, PIK3R1, PIN4, PIP4K2A, PKD2, PLD1, PML, PPP1R2, PPP1R2B, PRPF3, PSEN2, PSMD3, PTEN,
PTGES3, PTPRCAP, RAD1, RAD17, RAD51, RAD9A, RANGAP1, RELA, RGS19, RIGI, RIOK1, RNF7, RNPS1, RPS6KA4, RPS6KA5, RRAD, RRN3, SAT1, SEC63, SEPTIN2, SERINC3, SERPINF1, SET, SHOX, SIRT1,
SLBP, SLC29A1, SLC3A2, SLC9A5, SLITRK1, SMC3, SNAI1, SNCA, SPTBN1, SQSTM1, SRF, SRPK1, SSB, SSRP1, STARD10, STAT1, STC2, STX1A, TARDBP, TCOF1, TELO2, TERF1, TFAP2A, TFPI, TINF2,
TLE1, TNFAIP1, TOP1, TOP2A, TP53, TSPY1, TTI1, TUBB3, TWIST1, TYMS, UBE2R2, UIMC1, USP7, VDR, VHL, VTN, WAS, WASF2, WEE1, XPC, XRCC1, XRCC4, YWHAQ, YY1, ZC3H8
